Regulation of MyD88-dependent Toll-Like Receptor Signaling Pathway (GO:0034124)
Homo sapiens, Enrichr library GO Biological Process 2026

Set type: genes annotated to a Gene Ontology biological process
Resource: http://www.geneontology.org/

Genes (9):
CCDC134 CD300A CD300LF IRF1 IRF7 SMAD6 SMURF1 SMURF2 TGFB1
